Organism: Homo sapiens
Source: miEAA, miRWalk GO mature

microRNAs (43):
hsa-miR-30a-5p, hsa-miR-1296-5p, hsa-miR-877-5p, hsa-miR-18a-3p, hsa-miR-331-3p, hsa-miR-423-5p, hsa-miR-27b-3p, hsa-miR-215-5p, hsa-miR-18a-5p, hsa-miR-26b-5p, hsa-miR-16-5p, hsa-miR-24-3p, hsa-miR-346, hsa-let-7b-5p, hsa-miR-320a-3p, hsa-miR-124-3p, hsa-miR-375-3p, hsa-miR-615-3p, hsa-miR-1260a, hsa-miR-17-5p, hsa-miR-342-5p, hsa-miR-744-5p, hsa-miR-193b-3p, hsa-miR-210-3p, hsa-miR-1229-3p,
hsa-miR-335-5p, hsa-miR-132-3p, hsa-miR-1-3p, hsa-miR-425-5p, hsa-let-7f-5p, hsa-miR-877-3p, hsa-let-7a-5p, hsa-miR-200b-3p, hsa-miR-98-5p, hsa-miR-92a-3p, hsa-miR-324-5p, hsa-miR-192-5p, hsa-miR-197-3p, hsa-miR-373-3p, hsa-miR-1226-3p, hsa-miR-324-3p, hsa-miR-21-5p, hsa-miR-34a-5p

microRNA set: GO0032508 dna duplex unwinding
